Interferon-alpha 2 (IFNA2)
Therapeutic Target Database, successful target

Gene: IFNA2
Synonyms: LeIF A; Interferon alphaA; Interferon alpha2; Interferon alpha-A; Interferon alpha-2; IFNalpha2; IFNA2C; IFNA2B; IFNA2A; IFN-alpha-2
Class: Cytokine: interferon
Function: Produced by macrophages, IFN-alpha have antiviral activities.

Drugs by highest clinical status
Approved: Peginterferon alfa-2b (modulator); Interferon Alfa-2b (modulator); Peginterferon alfa-2a (modulator)
Phase 3: Albinterferon alfa-2b (modulator); Interferon alpha 2a (modulator); Hebergel (modulator); P-1101 (modulator)
Phase 2: Interferon alpha-2b (modulator); Novaferon (modulator); Instiladrin (modulator)
Phase 1: SCH-721015 (modulator); CIGB-128 (modulator)
Investigative: HAp-IFN (modulator); subalin (modulator)
